Compounds and their targets, Probes & Drugs
Organism: Homo sapiens

Bis-(2-chloroisopropyl) ether : MAPK1 (biochemical pActivity 4.4)
WAY-645010: MAPK1 (biochemical pActivity 4.4)
PD226110: MAPK1 (biochemical pActivity 4.4)
PD229616: MAPK1 (biochemical pActivity 4.4)
PD220592: MAPK1 (biochemical pActivity 4.4); ALDH1A1 (biochemical pActivity 4.4); LEF (biochemical pActivity 4.5)
WAY-388584: MAPK1 (biochemical pActivity 4.4); ALDH1A1 (biochemical pActivity 5.75); RORC (biochemical pActivity 5.42)
WAY-311388: MAPK1 (biochemical pActivity 4.4); AMPC (biochemical pActivity 4.8); TSHR (biochemical pActivity 4.5)
WAY-626625: MAPK1 (biochemical pActivity 4.4); AMPC (biochemical pActivity 6.2)
PD217215: MAPK1 (biochemical pActivity 4.4); EPHX2 (cellular pActivity 7.8)
PD232074: MAPK1 (biochemical pActivity 4.4); MAPT (biochemical pActivity 4.4)
PD148071: MAPK1 (biochemical pActivity 4.4); MAPT (biochemical pActivity 4.7); POLB (biochemical pActivity 4.05)
WAY-345231: MAPK1 (biochemical pActivity 4.4); NS1 (biochemical pActivity 5.8); MAPT (biochemical pActivity 4.6)
LOMIFYLLINE: MAPK1 (biochemical pActivity 4.4); RXFP1 (biochemical pActivity 4.6)
ALPHA-PINENE: MAPK1 (biochemical pActivity 4.4); TSHR (biochemical pActivity 5.2)
PD120683: MAPK1 (biochemical pActivity 4.5)
PD226066: MAPK1 (biochemical pActivity 4.5); ALDH1A1 (biochemical pActivity 5.0)
WAY-625679: MAPK1 (biochemical pActivity 4.5); NPSR1 (biochemical pActivity 5.0); ALDH1A1 (biochemical pActivity 4.4)
WAY-309229-A: MAPK1 (biochemical pActivity 4.55); GAA (biochemical pActivity 4.3)
PD226427: MAPK1 (biochemical pActivity 4.55); HTT (biochemical pActivity 5.1)
WAY-626403: MAPK1 (biochemical pActivity 4.6)
PD226142: MAPK1 (biochemical pActivity 4.6)
PD234034: MAPK1 (biochemical pActivity 4.6); HTT (biochemical pActivity 5.0); ALDH1A1 (biochemical pActivity 4.85)
WAY-623893: MAPK1 (biochemical pActivity 4.6); L3MBTL1 (biochemical pActivity 6.1); FTL (biochemical pActivity 4.45)
WAY-627666: MAPK1 (biochemical pActivity 4.6); LEF (biochemical pActivity 5.0)
PD225903: MAPK1 (biochemical pActivity 4.6); MAPT (biochemical pActivity 4.72)
PD228042: MAPK1 (biochemical pActivity 4.6); MAPT (biochemical pActivity 5.05); SMN1 (biochemical pActivity 7.85)
PD228173: MAPK1 (biochemical pActivity 4.6); RORC (biochemical pActivity 4.7)
TROXIPIDE: MAPK1 (biochemical pActivity 4.65); OPRK1 (biochemical pActivity 4.8); TGR (biochemical pActivity 4.45)
WAY-314727: MAPK1 (biochemical pActivity 4.7); AMPC (biochemical pActivity 4.4)
WAY-327499: MAPK1 (biochemical pActivity 4.7); AMPC (biochemical pActivity 4.45); KDM4E (biochemical pActivity 4.4)
PD227101: MAPK1 (biochemical pActivity 4.7); AMPC (biochemical pActivity 5.35); GFER (biochemical pActivity 6.81)
WAY-304540: MAPK1 (biochemical pActivity 4.7); AMPC (biochemical pActivity 5.85); RORC (biochemical pActivity 4.45)
WAY-380227: MAPK1 (biochemical pActivity 4.7); RORC (biochemical pActivity 4.45)
PIDOTIMOD: MAPK1 (biochemical pActivity 4.8)
WAY-334265: MAPK1 (biochemical pActivity 4.8)
PD226873: MAPK1 (biochemical pActivity 4.8)
Foliosidine: MAPK1 (biochemical pActivity 4.8); BLM (biochemical pActivity 8.49)
PD232984: MAPK1 (biochemical pActivity 4.8); MAPT (biochemical pActivity 5.0); ALDH1A1 (biochemical pActivity 4.4)
PD227329: MAPK1 (biochemical pActivity 4.8); RORC (biochemical pActivity 4.8); MAPT (biochemical pActivity 4.45)
WAY-359191: MAPK1 (biochemical pActivity 4.8); TSHR (biochemical pActivity 4.5); LEF (biochemical pActivity 6.1)
